Organism: Mus musculus (genes given as human orthologs)
Source: Harmonizome dataset Allen Brain Atlas Adult Mouse Brain Tissue Gene Expression Profiles
Set type: tissue
Association: gene-tissue associations by differential expression of gene across tissues
Measurement: gene expression by in situ hybridization

High expression (767):
TGFB1I1, ZC3HC1, MRGPRF, ZNF605, CAPZA1, EHHADH, SPSB2, PRR14L, KCNK9, TAS2R60, ZNF638, TYW1, PCSK7, MSANTD1, SPINK5, UNKL, SRP19, NDUFB10, SAP30L, RPA2, TMIGD1, IARS2, PYCR3, MRE11, MEPE,
CRBN, NUP54, CHD9, SPACA3, WNT4, IHH, BCL2L13, MRPL47, BCL6B, KIF12, HAO1, DHRS3, EI24, SHLD1, ARAP3, ANO4, MCAM, GSTM3, OR8D4, PRPH, WDR11, MIA2, NUBP1, PIGQ, BCL6,
CD48, PLXNA3, MED30, RRAGA, PIGZ, GRHL2, BRI3, RHOQ, GTF3C6, NFKBIB, DNAJC1, GPR143, XK, FLT4, ERCC5, SMU1, SLC16A1, MRPS33, ZNF143, KCNJ1, GFUS, LPP, PRKAR2A, MMRN2, HS6ST1,
CALHM4, TIMM23, EPRS1, AVL9, YTHDF3, YWHAQ, DBX1, FAM228B, PLAC8L1, ACBD5, GJA3, FLT1, ZZZ3, SPDYA, ZNHIT1, TNNI2, CCDC51, PRR18, LRRC27, GPHN, DOCK11, HOXC11, TMEM62, ERAL1, CYP7A1,
NEUROD4, PRSS37, C1QL4, KLRD1, PCDHB11, ATIC, BIN1, PLG, DNAAF11, ARID3A, SPDL1, ACADM, NCBP3, UTF1, MSX2, PHYHIPL, TLR8, UTP11, PHYKPL, AP3S1, CXCL16, FGF18, MTMR2, ABCC2, COQ7,
TATDN1, SARM1, MRPS12, TMEM41B, DIPK1A, CD69, RHOV, LRRC14, GSDME, EYA3, METAP1, TIMM10, MRPL39, PRRG4, MMP13, SOX21, DNAJC13, FKBP2, HTRA1, ZZEF1, DTNB, EEA1, MRPL18, COLGALT2, MTO1,
SLC18A3, HOXD9, SCPEP1, TBXT, EIF3F, SKAP1, TMPRSS12, EFCAB11, NAA30, TSPAN6, C4orf50, ZNF18, WDR41, NAPSA, OR4C45, SALL4, NDUFAB1, TICRR, SHC4, RARS1, BUD13, BCKDK, BTBD2, ZNF169, CNDP2,
TMEM216, TMEM87A, MFAP5, HMOX1, RIC3, ZCRB1, LRRC71, EDA2R, GPATCH11, EDN3, ZNF202, FNDC3A, RINL, TRIM7, PLD2, TBC1D2B, GHSR, SURF2, TIRAP, PCDHA9, KRT80, CRISP1, TONSL, ZNF367, TAF12,
CTXN2, RNF128, ME1, LSM4, ASPG, ARMCX3, CA1, HMGXB3, LRP12, PSMD13, UBR1, LCP1, C1orf52, NSMAF, MTRFR, E4F1, BLMH, FASTKD1, SMG8, ADAMTSL2, SRP54, SLC35A3, ECM1, GSDMD, P2RX6,
RAB3GAP1, RAB33B, POU2AF2, FSIP2, MPLKIP, CASP14, SUPT4H1, ARHGEF1, ADAM28, MMP9, ITPKC, HSF2BP, EMILIN3, PAIP1, SC5D, ZMAT2, MFSD6L, BBC3, ACBD3, COPG2, LSM3, VDAC3, MORC3, WDR7, ASTE1,
PDE6B, DNAJB14, NSUN5, ABO, ESYT1, MRPL43, TTC9C, NIF3L1, ITSN1, PTCD2, EID3, ANKRD6, ABCG8, ARMCX6, ACTA1, TCTA, TAF4, STAT2, UBLCP1, BORA, USP5, GSTZ1, FUCA2, CA13, TMTC1,
TUBB4A, PMP22, FANCA, GSR, AGAP1, UBD, SLC45A3, APOBEC2, CHPF, UFC1, KASH5, CCDC174, PAQR8, MRPL35, ARID4A, RASSF5, TMEM39A, NDUFS6, ALKBH4, GALNT12, ANKRD35, LDLR, TGFBR3, TMEM143, IDO1,
CDC25C, USP44, AIMP1, PEX16, ZDHHC21, RPS14, BACC1, FOXD2, INCA1, VWA5A, ADAM19, NR1D1, ITPR3, INSC, HR, GLRX, UBE2R2, OPA3, SLX4, ARMC6, MYL1, TSPO, VPS41, ITGAD, MECOM,
CSRNP1, ITPRID1, AK9, NME2, HEMGN, PLCE1, CREBL2, LRBA, ACOT12, TTI2, GPR180, BBOX1, CNOT2, PFDN1, LY75, GLRX3, RBM17, AHCYL2, INA, EIF5, DNA2, ANXA2, MARF1, SLC9D1, RAB5A,
POC5, MRM3, SNRPB2, SLC7A5, TKT, LMOD2, DSG3, SLBP, SEC24C, ISOC1, CALCB, ADGRE1, PACRG, ZBTB7A, PARP16, PABPC5, SYT15, NR2C2AP, METTL4, LIG4, MRPL51, MAPK8IP1, RNF216, TAF6L, SPTA1,
FBXO2, DIP2A, SLC36A4, SYT3, CCDC102A, FDX1, TRAF2, TMEM185A, DDX52, PLD1, RAB8A, C1QBP, CNTF, SKP2, PTGES3, SLC5A7, GAL3ST4, PLXNA1, RNF220, ZFP1, RAB39A, SUCNR1, TRIM39, SLC38A4, CARD19,
AXIN1, PAFAH1B1, PRMT9, SYNCRIP, PAM16, RFK, WDR5B, MSH2, OR10W1, FGFR2, SLC30A9, GPAA1, CSNK1G2, SLA2, BAIAP2L2, SLC7A13, NAP1L4, LLGL1, ENOX2, ATG2A, KCNA10, FTSJ1, EIF3K, SUSD3, HOXB13,
FLOT2, SNCG, NIPA1, UTS2R, ENTPD6, BCAS3, NDOR1, KIF5B, SPR, SZT2, PRXL2B, NFIA, RABGEF1, NIPA2, TIGD4, FBXL15, EXOG, COQ5, ENTPD3, EPHB2, SPICE1, MARCHF5, EFNA4, TTN, CIMIP2B,
AMBRA1, ASIC5, THAP12, WNT2B, MS4A5, CAST, ZNF764, ZCWPW1, TOMM34, TBX15, QDPR, HAPLN1, RXFP4, BBS4, PGLYRP2, C16orf86, OPTN, PDE12, DDAH2, ADAM9, NXNL2, LAMTOR3, STYXL1, GFI1B, PTGR1,
SYNGR2, RANBP1, DOP1B, DES, TXNL4A, APC2, RNF126, ECHS1, ST18, ATP6V0A1, PDGFRL, ATG7, TAGLN2, TSGA13, RAB2B, ADGRG2, PPP4R1, CABYR, MYDGF, RELA, TMEM38B, SLC25A17, TMED10, HMG20B, LRRC69,
DUSP19, MRPS7, QRSL1, ADORA3, ADRA2B, TP63, ZFP3, FST, SCAMP3, DPH2, ALG2, GOLT1B, NUDT22, LTB4R, PEX14, DTNA, UBE2Q1, FCHSD2, CYP24A1, BLTP3A, LAMTOR4, PPP1CB, CIAPIN1, MRPL48, SLC35F2,
UCHL1, TTF2, CXCR6, DYNLT3, COPZ2, ATAD2B, CRYAB, CPTP, GTF2B, PDCD6IP, GET3, TMBIM4, TEX36, SIRT2, DMGDH, RELB, SCARB1, WDFY2, CDKN2D, RD3, TCF25, ZBTB1, NPHS1, CPA6, PNLIPRP1,
ZBTB25, GPR171, SH2D3C, BANK1, SLC4A8, TCEANC2, EVA1B, ERP27, RNF152, MTF1, CCDC146, WASHC3, COPG1, ADAM23, ABRAXAS2, CAPN2, IL27, BHMT2, ATP5PF, C2CD2, TANGO2, ZBTB18, ASB10, MYO1F, ARHGEF10,
CD209, LDOC1, OLA1, UBE2M, LETMD1, ACADS, NOL8, STBD1, BAX, AP1G1, GNG11, SEM1, TLR5, BEX3, DCTN3, ARL8A, AKTIP, CAMK2G, SNAPIN, REXO2, ATP6V1B2, RBM12, UBE2G2, ANKRD29, CIBAR1,
NAB2, DTD1, LIMS1, SNAP25, UBE2F, SACM1L, MPEG1, MEGF8, USP8, VPS33B, PIGB, NUDT11, PID1, SMCO1, SIGMAR1, GGACT, MPPE1, TRMT1L, PPIH, USP33, SLC35B4, ARL4C, LPIN1, MMP15, PCOLCE2,
SMG9, ACAD11, PGS1, FARSB, PSMD4, KAT5, YTHDF2, GLB1L, TCEA3, TMEM252, GRIN3B, CAND1, RAB30, TOMM22, TEX46, TRAPPC3L, ENY2, SHCBP1L, STC2, PLEKHH1, YWHAB, FSTL3, FGFR1, PPM1A, ARL1,
EXOC2, SORL1, MAB21L3, NCKIPSD, XIRP1, SIGIRR, TFEC, SPMAP2, DFFA, EPHA10, KPNA4, FPGS, GMPR, ERGIC2, METTL21C, IZUMO1R, SYS1, CD151, ZNF518A, CAMSAP3, PLPP4, ADAMTSL4, PNPO, NT5C1A, TNNI3K,
CYSLTR1, DNAJB7, RAP2C, LRSAM1, REEP5, APMAP, OVCH2, CAPN3, HIGD1C, C14orf119, ISL2, UPB1, CLCN3, NDC1, NUP93, ATP5MF, DTX2, DDX47, ZFP82, TNNT2, CYTH2, CNST, MOB2, REG3A, CPSF2,
CORO2A, GLYAT, HNRNPH2, ST3GAL3, PAPSS1, HSPB8, MRPL20, ARMH3, ENPP4, NFATC1, CDCA7, APOBR, DSE, BOP1, TRIP4, HES6, DHX57, TP53BP2, TTC33, DMTF1, TMEM50B, NAA10, CD55, GALR2, DBH,
MLANA, ANKRD28, WDR74, PDGFD, SSBP2, LAMP1, WDR18, WDR12, TMEM147, PBDC1, PLAAT5, LGI3, KRT222, LYNX1, MYLK4, MCC, EIF5B, PLEKHN1, CCR2, FITM2, RPS6KA6, TEDC1, RAB3IL1, GATM, SHARPIN,
CLTA, RARA, FANCM, SPRY1, RUVBL2, AEN, TNS1, SLC22A24, UPK2, OR13C8, POLR3G, MRPS23, FOXRED2, ZDHHC19, RGP1, P4HA2, RAB7B

Low expression (635):
NDST1, PKNOX2, MOV10, MAP7D3, IL17RA, OBP2B, ARID5A, SIPA1L1, APH1B, KMO, COL8A2, SGIP1, NECAP2, KLK12, LY6D, ZNF865, SPATC1L, GKN2, KIF4A, ZNF14, MED22, ZFP41, GCM2, KRT79, TNRC18,
TOM1L1, PCK1, DCTPP1, ATF5, EPHA2, COL1A1, TRPC7, PRKAA2, UCMA, LYSET, DCAF12L2, UNC5C, C16orf96, CYP3A7, SMPD3, TNIP3, MOCOS, HIVEP2, DAPK2, TCEANC, BTNL2, H2AC15, BHLHE23, UNK, PPP1R10,
BCOR, SPMIP8, SERGEF, SLC1A3, TMEM91, KCTD12, GRK3, PODNL1, SAFB, CXCL14, C1QB, TKTL1, RASAL3, SMAD2, AUTS2, HTR5A, C8orf76, MGAT5B, IL5, CYRIA, OSGEP, PLEKHG6, CXCR1, FRAT2, FRMD6,
PKP4, LZIC, EMC2, ROR2, PLA1A, OR51B6, KLF5, RASSF1, TMEM119, NALCN, SDC3, SUMO2, TOP2B, MMD, SH3BP2, SMARCC2, USF3, SEC61A1, PRX, CNFN, GPR20, FOXF2, SEC63, DIDO1, IL21R,
CATSPER1, MYF5, PRSS33, SDC2, USP24, PCDHGB6, PPP1R16A, ADAMTSL1, HIF3A, CCDC82, IL10RB, SIX3, PLK5, MBD4, TNFRSF18, HES5, PIP5K1A, KDM6A, TBPL2, ERO1B, FCGR1A, SPHK2, TROAP, RS1, ASCC1,
DDX6, SLC26A11, PDZRN3, CYYR1, TXN2, TMEM176B, AQP2, COCH, TMEM202, L3MBTL3, CCNG1, CD3D, LSM6, CPXM2, ARGLU1, RCN1, KIF24, FRMPD2, DMRTB1, UGGT2, ZFP36L1, OR52I2, CROCC, NADK, FSHR,
GOLPH3L, LCN10, DCLRE1A, MYOD1, GPR15, HK3, PCDHGB5, FAM90A1, NXPH3, RINT1, CIMIP5, MMP14, PRSS45P, DRD1, BHLHE40, CCDC181, TSNAX, USP36, COL27A1, CD300E, MNMIP1, RASAL2, RNASE2, DBX2, SLC68A1,
ARSK, MPPED2, ZIC1, MOXD1, MPZL3, E2F2, FANCB, ESM1, PBX2, LIMA1, SMTN, ZNF565, MYO9B, B3GALT2, CPSF7, ALAS2, CNTNAP3, SEL1L3, DYRK1B, SOX2, BRD2, ADH1C, RAPGEFL1, REC114, PLK2,
ZHX2, CYB5B, RSPH14, YAE1, EGFR, APOBEC4, RHOBTB2, NSMCE4A, SNX33, NPFF, SERTM1, LAMC1, C11orf91, FAP, DKK1, STK26, PLXNC1, SMC3, COL22A1, MYBPC2, NEXN, SLC52A2, RPS2, GPR142, UBXN2A,
SPAM1, TNRC6B, HSD17B1, AMACR, ANPEP, SDCCAG8, FBXL3, PDX1, CELSR3, PNLIPRP2, GOLGA2, RASD2, RYR1, THAP11, ZDHHC23, RDH5, TEDC2, WDR43, EDNRB, ZNF613, PCDHGA4, NEMP2, AQP3, NSL1, RSPH6A,
SAXO1, PLCXD3, NCKAP5, SPTBN1, THOC1, RFX4, PHF3, HLF, ARHGAP32, VAMP7, ZNF91, GPR35, VEGFA, SLC7A11, OXCT1, MID1IP1, SHANK2, CTDSP1, AVEN, LOXL2, TRIO, ERP29, PNISR, SYNPO2L, PRSS57,
PEX11A, RREB1, CAMK2A, KLF15, BMP2, NMU, TMEM185B, XRCC1, TAC1, EXT2, PTPN2, GDF1, MMRN1, LUC7L2, FCGR2A, IER5, KDM2A, SYT1, ZNRF1, TM9SF1, SAMD8, KCNF1, GCC1, PCSK4, KMT2C,
SNX15, WIPF1, ASPN, FAM13C, ZNF445, SRSF9, PDE6A, MYF6, ARMC7, NEIL3, CASP7, PUM2, PLA2G2F, RSPH4A, MKI67, ZNF697, RDH10, CCAR1, EP300, ANKRD34A, PTPN4, GALR3, XRN2, GTPBP1, CELF2,
MCOLN2, CDK1, USP51, PCDHGA10, RRH, WDR83, LPCAT3, MPP2, NETO2, SH3RF1, ZBTB37, THBS2, GRIK4, FFAR3, TAF6, ARHGAP29, ECHDC1, OR6A2, DPY19L3, SYCP2, PLCG1, HPS4, RP1L1, URM1, NR2C2,
ROM1, HSPA12B, MORF4L2, TMEM164, GRIK3, H2BC4, CDCA3, MPP7, SLC47A1, COL19A1, SRSF1, KCNJ9, GRB7, ANKMY2, TAS2R14, TMEM121B, WLS, ATXN7L1, ALDH6A1, C19orf67, MCM3, WRAP53, OR51A7, FOXS1, CD68,
C1QTNF3, SAXO2, CRMP1, COL4A3, STK32B, ADAMTS20, SLC9A2, IGFBP5, APOH, PPRC1, ZBTB22, NEURL4, THEMIS, TULP3, ABCC4, ZCCHC24, RAI14, MRC2, THBS4, TRIM38, ZNF593, PSD2, TRAM1L1, NME4, NTRK1,
ILK, KRT75, DNTT, MRAS, TES, CLPS, HOXC12, TIAM2, GPR33, HMGN1, ELMO2, C12orf71, IL17RE, ALG3, TMEM253, LAMP3, MAPK4, DENND2B, LOC81691, SPATA32, KNL1, UBXN1, EPCIP, SRRM4, ACTRT3,
CCND1, TUB, EFS, SLCO2A1, GDF10, FHIT, POLK, PCDHA7, TLNRD1, PABPC4L, CD53, BAHCC1, HOXA3, MAS1, LYG2, FADS2, SRSF6, PBLD, SLC6A17, NCOR1, SMC4, ARL4A, SH2D7, EML5, LOC100129924,
MYO5C, TNRC6C, SCARF1, NPM3, WFDC5, PCOLCE, SENP1, SLC6A20, KRI1, NFYA, ANKS4B, ZNF585A, VASH1, TIFA, ADAP2, NR1I2, LRRC8A, OR1L8, WIPI2, OTUB2, GPR146, TMEM178A, SHB, PPM1L, TTLL3,
FAM180A, SLC2A13, GALNT16, EPHX4, OR4E2, VRK1, CHP2, BICRA, TMEM109, TNS3, KLF4, RIPOR2, P3H3, VPS13B, RAB21, CAV3, POLR1G, PRKX, RTL6, PHC3, YME1L1, PNN, UNC5D, PCDHGA7, RLF,
RBPMS, FADD, MPDZ, RTN4R, FBXW5, LAMB1, NHEJ1, B3GNT3, CD37, SEMA3G, SSB, MAF1, CHCHD4, TTYH1, OPCML, OR4N5, ARL15, DSTN, KSR1, ZNF43, HLTF, FGF8, IFT38, ANKRA2, PLPP2,
NCF2, CCL24, PTCRA, CALB1, LECT2, UHRF1, STXBP2, UBE2C, GARNL3, SNRPA1, ERMAP, RTP2, EYA2, BRD9, CPED1, PTPRC, SMIM24, SYPL2, PTPRA, SLC60A1, GATA5, NADSYN1, CSTF3, CAV1, GLCE,
NARF, SH3PXD2A, IQGAP2, DNAL1, RRAGD, CIITA, TBCCD1, P2RY6, EFNA2, NOX4, FKBP10, PDE5A, SMC6, CNOT3, HACL2, OR13A1, MYEF2, IER3IP1, DLG3, LRP4, STOM, STUM, CLCN1, PPP1R15B, TMOD4,
SUCLG2, PPP1R21, MLST8, GSTM2, SPATA4, GPR162, ZNF513, NFKBIL1, ZMIZ1, GCFC2, PPP1R3D, BNIP2, ID2, SOX14, CYBA, GLI2, PRKCQ, KANK3, GPRC6A, CSNK1A1, PYGO1, BECN1, LRRC25, FLI1, MMP24,
MCM6, ZKSCAN1, RFLNB, UGT2B7, QSOX2, ITGAV, ELK3, FBXL16, SLC13A5, DUSP12, RNF215, LOXL4, SNAI1, FAM107A, TCN2, LAG3, PCDHGB3, SLC26A2, APOLD1, MLIP, GCAT, RMDN1, TAP2, CELF4, NEMP1,
CFAP90, ZC3H6, PDXP, IYD, MISP, WNK2, ZNF292, RB1, OVCA2, NFIX

Set: Accessory facial motor nucleus
